glutethimide
Homo sapiens, DSigDB

Evidence: approved drug, PubChem bioassay activity

Targets (16):
- GABRA1 (gamma-aminobutyric acid type A receptor subunit alpha1)
- GABRA2 (gamma-aminobutyric acid type A receptor subunit alpha2)
- GABRA3 (gamma-aminobutyric acid type A receptor subunit alpha3)
- GABRA4 (gamma-aminobutyric acid type A receptor subunit alpha4)
- GABRA5 (gamma-aminobutyric acid type A receptor subunit alpha5)
- GABRA6 (gamma-aminobutyric acid type A receptor subunit alpha6)
- GABRB1 (gamma-aminobutyric acid type A receptor subunit beta1)
- GABRB2 (gamma-aminobutyric acid type A receptor subunit beta2)
- GABRB3 (gamma-aminobutyric acid type A receptor subunit beta3)
- GABRD (gamma-aminobutyric acid type A receptor subunit delta)
- GABRE (gamma-aminobutyric acid type A receptor subunit epsilon)
- GABRG1 (gamma-aminobutyric acid type A receptor subunit gamma1)
- GABRG2 (gamma-aminobutyric acid type A receptor subunit gamma2)
- GABRG3 (gamma-aminobutyric acid type A receptor subunit gamma3)
- GABRP (gamma-aminobutyric acid type A receptor subunit pi)
- GABRQ (gamma-aminobutyric acid type A receptor subunit theta)
